# stem cell factor receptor activity

Organism: Canis lupus familiaris
Source: Gene Ontology annotations
Aspect: molecular function
Evidence codes: IEA electronic annotation

Combining with stem cell factor (SCF) receptor ligand and transmitting the signal from one side of the membrane to the other to initiate a change in cell activity by catalysis of the reaction: ATP + a protein-L-tyrosine = ADP + a protein-L-tyrosine phosphate. Stem cell factor is a cytokine that stimulates mast cell growth and differentiation.

Genes annotated directly (1):
- KIT (KIT proto-oncogene, receptor tyrosine kinase): enables, IEA

Identifier: GO:0005020
Synonyms: KIT ligand receptor activity; KL receptor activity; SCF receptor activity
Parent terms: is a transmembrane receptor protein tyrosine kinase activity
